# GO0050291 sphingosine n acyltransferase activity

Organism: Mus musculus
Source: miEAA, miRWalk GO mature

microRNAs (2):
mmu-miR-122-5p mmu-miR-124-3p
